# RNA polymerase II intronic transcription regulatory region sequence-specific DNA binding

Organism: Sus scrofa
Source: Gene Ontology annotations
Aspect: molecular function
Evidence codes: IEA electronic annotation

Binding to an RNA polymerase II intronic DNA sequence that regulates the transcription of the transcript it is contained within.

Genes annotated directly: enables, IEA (9):
HSF1, HSF2, NCOA2, POU5F1, RXRA, SMYD3, VAX1, VAX2, ZC3H8

Identifier: GO:0001162
Parent terms: is a RNA polymerase II transcription regulatory region sequence-specific DNA binding; is a intronic transcription regulatory region sequence-specific DNA binding
